Nuclear receptor subfamily 2 group E (NR2E)
Homo sapiens, HGNC gene groups

Identifier: HGNC group 2074
Parent terms: subgroup of Nuclear hormone receptors (NR)

Members (2):
- NR2E1 (nuclear receptor subfamily 2 group E member 1)
- NR2E3 (nuclear receptor subfamily 2 group E member 3)
